Organism: Candida parapsilosis CDC317
Source: Gene Ontology annotations
Aspect: molecular function
Evidence codes: IEA electronic annotation

Genes annotated directly (1):
- HPT1: enables, IEA

GO term: xanthine phosphoribosyltransferase activity
Catalysis of the reaction: diphosphate + XMP = 5-phospho-alpha-D-ribose 1-diphosphate + xanthine.
Identifier: GO:0000310
Synonyms: xanthine-guanine phosphoribosyltransferase activity
Parent terms: is a purine phosphoribosyltransferase activity
